Organism: Homo sapiens
Source: Harmonizome dataset COSMIC Cell Line Gene Mutation Profiles
Set type: cell line
Association: gene-cell line associations by mutation of gene in cell line
Measurement: gene mutation by data aggregation

Genes (463):
LAMB3, RAPGEF5, LRP5, DLGAP2, DMD, YTHDC2, CBFA2T3, LIN7B, CAMTA2, KIF22, GORAB, USP25, ADPGK, LAMB2, GEM, NAE1, CPSF1, ITGA11, NPFFR2, RELN, KCNK10, LMNTD1, ZNF292, AFF3, FRMPD1,
VCF2, SHANK1, GJA10, HDHD5, OR52K2, SOS1, FURIN, PDE7B, PLEC, SHISA3, CLCN1, KIF18B, SOWAHC, LRRC30, CLN8, APBA3, EPHA3, HAGH, AHNAK2, SNX13, PRB1, AKAP13, KMT2C, CLK3, GBX1,
ZFYVE19, AFG2B, PIDD1, BCAS1, FNIP2, INPPL1, ERCC6L2, MRPS18B, SLC7A7, WDFY3, MKI67, WRN, CYP4F11, TBC1D12, MUC16, MTA2, SPATA17, KCNN3, GTF2E1, KRTAP4-6, NACA, WDR3, ITGAD, NUFIP1, USP6NL,
COL7A1, PIK3C2A, ZSCAN5DP, CDH7, MUC6, MAGEB16, AGBL2, ZNF253, GAN, FBXO42, PRDM2, RASSF7, MYOM2, GOLGA4, MN1, SLIT1, KIAA1671, DCAF8, UACA, IGSF21, DDX42, ITGB7, C7, CTSB, RAB37,
PLEKHG5, ADGRE5, DEF8, FTH1P19, APOB, LRRC7, COL4A1, IRF3, AHNAK, ZNF683, LILRB2, SELENOV, MAEL, DNAH3, COLEC12, TNRC6B, ZFP57, NELL2, TTC24, LRRC14, CD207, JUND, SKIC3, MPP4, CWF19L1,
ACMSD, EXOC7, HSDL2, GPC3, OR10R2, POLR2A, PWP2, MMP3, VCAN, LILRB1, TNNI1, NAA40, CAPG, FBXL15, ITGB4, ZNF90, PLEKHG4, KBTBD12, IPMK, IQCC, NUP62, TRIM41, VWF, TBXAS1, TET3,
FXYD5, ZFYVE21, MYO15A, COL6A6, SEMA3G, EP300, NCOR2, SVEP1, UBQLN2, TTC7A, LEPR, KRABD1, RNF157, MROH2A, SLC24A5, PINK1, RSBN1L, IFT172, PKD2, SHC2, EYA1, WDR43, TLR2, ILF3, DUXA,
GABRQ, THADA, CD55, GSN, SPN, ARSI, SP1, ABHD1, PKD1, ACY1, PNLIPRP3, YDJC, GRB7, MGAT1, REEP6, ABCA13, SH3TC1, SHANK3, GLT6D1, LAMA3, CNGB3, ZNF580, PRKAG2, PPL, EP400,
BLTP2, FAM131C, KLHL23, TSFM, NRG3, LRRC69, SPTLC1, TOGARAM1, ESCO2, TC2N, NOC3L, ZNF497, RFC4, STAG1, CLOCK, ZNF350, ZBTB3, CABLES2, PIWIL1, ANK3, R3HDM1, ATL3, KIRREL3, STON1-GTF2A1L, FLG,
RETSAT, CPNE8, NUTM2D, TFR2, AKAP6, HNRNPA2B1, LRRC40, PPP6R2, EPSTI1, DNM1L, MIDN, PRR22, ZNF7, CNPY4, NCKAP5L, ADGRL4, GAS6, CLCNKA, PLCH2, MUC4, SYNE1, NEIL1, KCNS3, INPP4A, SLC30A6,
PKHD1L1, DOCK9, SNAI3, PGBD4, BCL6, PPM1A, MYBPC3, FOXD4L5, DNAH2, KEL, HLA-A, SUN5, CA11, SCPEP1, CACNA1C, PDHA2, KRAS, EPDR1, XKR6, PPIH, NLRP12, ACTN1, POGLUT2, PRB2, POC1B,
GPC4, SLC41A2, DLEC1, WDR90, METTL15, PKN2, FLOT2, ARL11, RBPMS, POTEG, USP32, YIF1B, POLR2C, SLC38A1, INO80D, VPREB1, PIP4K2C, TCF12, MDM2, COL4A4, KLHL17, NRAS, LRRIQ1, RFT1, BRINP2,
TRIP10, ESR2, AGBL1, CREB3L4, ZBTB40, FAT1, F11, ATP5MC2, FZD9, KIAA0825, ANK2, RPS6KA2, SYNGAP1, SORCS1, CTSL3P, MZF1, FASN, NOL6, LRRIQ4, ENDOV, TSPAN16, IL4R, ATP1A3, RAD21, KRTAP4-8,
MRTFA, CYP2W1, PPEF2, NOTCH3, RBMX, ANKRD36C, ACTRT2, KIF15, TFDP1, MSH4, NET1, ZRANB3, ACTBL2, COBL, KRT77, ANXA9, ROBO2, USP41P, MAGEC1, DUOX2, USP5, FLT1, KIR2DL1, STUB1, DOCK2,
MUTYH, CHIA, MMS19, ARHGEF40, GBP5, CEP250, PRSS8, KRT17P1, OR51F2, PPP3CA, CD82, LRRN4, KIAA0753, MYH2, FAM107B, AGAP2, PIEZO2, ERBB3, SWT1, B4GALT3, CKAP5, ZSCAN1, KLF17, RAB3GAP1, DENND5A,
OR4C15, FCGBP, CCL4L1, FMN2, AK9, SSC5D, MAP2, KCNQ1, EDEM3, ZNF486, LILRB3, TNKS2, USP34, MCM3AP, DCP1A, MUC12, TAF5L, MANBA, MACO1, GUCY2C, KRTAP5-5, ASTN1, STAC, OR4M1, HDAC4,
TRPV2, CDC42SE2, EPHX3, PHACTR1, TUBB2A, WFIKKN2, OR4N5, ADGRG3, RSAD1, CRMA, TSSK2, OR51Q1, PEPD, LRRC31, NTN3, PRAMEF10, TIMELESS, MAP3K19, POM121L4P, CES1, TECTA, FAM234A, ATR, LRP2, NBPF10,
SYNE2, NUTM2G, DTX2, RASGEF1A, USP6, SPTB, DDX12P, CAPNS1, ZNF729, ENPP7, CHTF18, MAD1L1, APOOL, DGCR8, EIF2AK4, PHRF1, DUS3L, SLC4A2, RAET1L, ZNF814, CEACAM16, KDM3A, FBLN5, GOLGA3, TRAPPC2L,
MARF1, DCTN2, TMEM131, TUBGCP6, UBR5, GGH, PEAK1, RHOA, GDAP2, SNX25, PIGZ, CES3, ZNF737

Gene set: SJSA-1
